Organism: Homo sapiens
Source: DSigDB
Evidence: text mining of abstracts

Genes named with it (1):
- PDE4A (phosphodiesterase 4A): PMID 20223232, 22698578, 24434771, 24434771, 24434771, 24705918

Compound: etazolate
